GO term: cell-cell junction maintenance
Species: Rattus norvegicus
Database: Gene Ontology annotations
Description: The maintenance of junctions between cells.
Identifier: GO:0045217
Synonyms: intercellular junction maintenance
Parent terms: is a cell junction maintenance; is a cell-cell junction organization
Child terms with annotated genes: desmosome maintenance (3); adherens junction maintenance (9); paranodal junction maintenance (3)
Aspect: biological process
Evidence codes: IBA biological aspect of ancestor; IEA electronic annotation; ISO sequence orthology

Genes annotated directly (7):
- Cldn3 (claudin 3): involved in, IEA; ISO
- Shroom2 (shroom family member 2): acts upstream of or within, ISO
- Lypd10l1 (Ly6/PLAUR domain containing 10 like 1): involved in, IBA
- Kirrel1 (kirre like nephrin family adhesion molecule 1): involved in, IEA; ISO
- F2rl1 (F2R like trypsin receptor 1): involved in, IEA; ISO
- Cd177 (CD177 molecule): involved in, IBA; ISO
- Mpz (myelin protein zero): acts upstream of or within, ISO

Genes annotated directly: involved in, ISO (4):
Csf1r, F2r, Pard6a, Prtn3

Shown not to apply (1):
- Myadm (myeloid-associated differentiation marker): involved in, ISO

Further genes annotated to more specific terms (15):
- Plekha7 (pleckstrin homology domain containing A7)
- Kifc3 (kinesin family member C3)
- Dsc1 (desmocollin 1)
- Camsap3 (calmodulin regulated spectrin-associated protein family, member 3)
- Pkp1 (plakophilin 1)
- Afdn (afadin, adherens junction formation factor)
- Whrn (whirlin)
- Tjp1 (tight junction protein 1)
- Mtss1 (MTSS I-BAR domain containing 1)
- Epb41l3 (erythrocyte membrane protein band 4.1-like 3)
- Pkp2 (plakophilin 2)
- Cntnap1 (contactin associated protein 1)
- Inava (innate immunity activator)
- Dsp (desmoplakin)
- Fermt2 (FERM domain containing kindlin 2)
